# intermediate stratum of p1B

Organism: Mus musculus (genes given as human orthologs)
Source: Harmonizome dataset Allen Brain Atlas Adult Mouse Brain Tissue Gene Expression Profiles
Set type: tissue
Association: gene-tissue associations by differential expression of gene across tissues
Measurement: gene expression by in situ hybridization

High expression (165):
C8orf76, HSDL1, POC1B, CLPTM1L, ACMSD, OTOA, SLC9B2, THADA, BNIP2, INVS, ZYG11A, MRM3, ORAI1, DNAH8, NDC1, CHRNA1, TRNT1, ITGAE, ADGB, MBOAT1, DNAH5, NLRP12, BCAS1, CSNK1G3, DUSP22,
NSUN4, ADGRV1, UGT1A1, DNAAF19, SLCO1B3, PPP3R2, TEDDM1, PCDHB3, FOXA1, CHRNB3, SGMS1, SLC6A3, SLC37A2, CFAP97, CREBZF, GHSR, LSS, PIGL, EXD1, OR51B6, SLC46A2, DDC, ARHGAP29, POSTN, ISL2,
TWIST2, VAV2, CYP2F1, KCNS3, SLC45A2, IQCJ, RET, PRPF40B, NAA50, TBC1D10B, SACK1D, LIX1, NTSR1, KNTC1, PLB1, SLC18A2, ISCU, PLEKHA8, NT5E, OR52I2, EN1, CCDC184, PPTC7, TACR3, NFS1,
HTR2B, FAM81B, C1QL2, ANG, BATF3, PDCD1, NECAP1, HMX3, PPM1N, KLHL1, CAVIN4, ANTXR1, AWAT2, AGPAT4, LRRC24, MICOS10, DBX1, FAM169A, OPALIN, SRPX, CTBS, AXDND1, ATP1B1, GCH1, SLC45A1,
BBS4, TIMM8A, NTN1, PCDH9, PPA2, OXLD1, SELENOV, PRSS21, USPL1, KLHDC8A, NRIP2, DDX3X, XRCC3, PNLIPRP1, ATAD3A, MAD2L1, PDCD2, FAM161A, ZNF622, DRD2, POPDC1, GGCT, EIF2B3, STK39, OSTM1,
DDX47, ABRA, TTLL10, RASSF6, TSPAN12, SHD, MRPL21, UGT1A4, CHCHD5, UBE2J1, TUBGCP3, CD69, BLOC1S5, GLTPD2, SURF6, GUCY2C, SCX, ACADL, OR5A1, SLC25A41, ZNF667, DAPK3, CNKSR1, TCERG1, KCND3,
TH, GALNTL5, FOXA2, LSAMP, VPS52, ALK, CHRNA4, CES5A, SLC39A13, NPAS1, NAP1L4, CASP9, DNA2, ERCC6L, SETX

Low expression (142):
TOMM40, CCT6B, PUS3, NPR1, NDP, PTH, C1orf162, IFI44L, IL21R, OR51A7, SLCO4C1, ASTE1, ANGEL1, ISLR2, TTC9B, SLC44A4, IL6, HAS1, DDX3Y, LHX6, SYT5, SEC31B, DTX2, CACNA1S, LY96,
SLC6A2, BCDIN3D, ACOT1, PGBDF, POLR2G, CEP57L1, SERINC4, TAGLN2, NRXN1, GTF2A1, NEMP2, MORN5, HOXD4, ALOX12, DDN, OR1L6, STXBP2, HTR3A, MARCHF9, HUS1B, G2E3, FOXS1, GALNT7, LRRC36, GM2A,
ERMAP, PLA2G2D, ADRA2A, TNIK, FMN1, MZF1, BAZ1A, TRIB1, TMPRSS11F, MRC2, HOXD13, HTR5A, FABP6, SDR42E1, KRT34, NAT2, BAG4, GATA6, TAAR6, TM2D2, METTL21C, SH3TC1, PCIF1, BTNL2, ARL15,
ZFYVE26, TCP11L2, OR2T1, CXorf65, HOXD12, NT5DC2, SLC39A2, RTL4, SLC12A4, SPATA21, ESR2, GSAP, USP46, PRKD3, HABP2, SLC9A3, TNFSF8, C2orf81, CCR10, MYO1E, PARD3B, ECHDC2, C12orf71, PSMD8, RFC5,
TNS4, DUSP18, PPIL6, LOC152586, PCDHGA1, GALNT4, MUCL3, FBXO6, STEAP3, B3GNT2, ZDHHC18, ABCB7, PDS5B, PRSS33, CRISPLD1, PEX11G, TTC24, BCL9L, OR13A1, LOC646862, AKAP14, TMEM52, YRDC, C19orf67, RBPMS,
HTRA4, FOXR1, C1orf53, SLC30A4, HIVEP3, ROR1, KLHL41, TEX28, IL23A, POLR2E, DRC5, ZBTB46, ADH1C, PCDHGA7, ADGRD1, BRPF3, SPAG16
